Organism: Homo sapiens
Source: DISEASES (Jensen lab), knowledge channel; confidence from 1 to 5

Genes annotated directly: confidence 5, MedlinePlus (9):
TCIRG1 VPS45 ELANE GFI1 JAGN1 WAS HAX1 G6PC3 CSF3R

Further genes annotated to more specific terms (2):
- CLPB (ClpB family mitochondrial disaggregase)
- USB1 (U6 snRNA biogenesis phosphodiesterase 1)

Term: agranulocytosis
A leukopenia that is characterized by a severe lack of of granulocytes with a drop in granulocyte concentration below 200 cells/mm³ of blood.
Identifier: DOID:12987
Synonyms: agranulocytoses; granulocytopenia; granulocytopenic disorder; granulopenia
Parent terms: is a leukopenia
Child terms with annotated genes: neutropenia (11)
